Organism: Canis lupus familiaris
Source: Gene Ontology annotations
Aspect: biological process
Evidence codes: IEA electronic annotation

Genes annotated directly (3):
- LHX1 (LIM homeobox 1): involved in, IEA
- PKD2 (polycystin 2, transient receptor potential cation channel): involved in, IEA
- WT1 (WT1 transcription factor): involved in, IEA

GO term: metanephric S-shaped body morphogenesis
The process in which the metanephric S-shaped body is generated and organized. The metanephric S-shaped body is the successor of the metanephric comma-shaped body that contributes to the morphogenesis of a nephron in the metanephros.
Identifier: GO:0072284
Parent terms: is a S-shaped body morphogenesis; part of metanephric nephron morphogenesis
